Gene set: PMC8668154-NIHMS1759313-supplement-4.xlsx-FASTED H3K9bhbH4K12bhb ISC up-Unnamed 1
Species: Homo sapiens
Database: Enrichr library Rummagene signatures
Study: PMC8668154
Set type: gene sets mined from supplementary tables of open-access papers
Resource: https://rummagene.com/

Labelled up (21):
CPEB3 RHOB RHBDF1 NCALD PTBP2 FKBP5 KCTD14 TST CBX7 FUT1 ACSL3 GAS6 ZFTRAF1 SLC25A33 PHYHD1 MACROD1 ADCK2 HSD11B2 SLC27A1 SLC6A7 GLUL
